microRNA set: HYPK
Species: Homo sapiens
Database: miEAA, miRTarBase mature

microRNAs (72):
hsa-miR-361-3p, hsa-miR-6736-3p, hsa-miR-4276, hsa-miR-372-3p, hsa-miR-877-5p, hsa-miR-5089-5p, hsa-miR-4653-3p, hsa-miR-526b-3p, hsa-miR-6787-3p, hsa-miR-3160-5p, hsa-miR-6728-3p, hsa-miR-194-3p, hsa-miR-5693, hsa-miR-17-5p, hsa-miR-30d-3p, hsa-miR-520h, hsa-miR-4534, hsa-miR-93-5p, hsa-miR-106a-5p, hsa-miR-6872-3p, hsa-miR-4708-5p, hsa-miR-4735-5p, hsa-miR-520d-3p, hsa-miR-340-3p, hsa-miR-1304-3p,
hsa-miR-4731-5p, hsa-miR-520g-3p, hsa-miR-1229-3p, hsa-miR-5589-5p, hsa-miR-8082, hsa-miR-3679-3p, hsa-miR-302e, hsa-miR-130b-5p, hsa-miR-4639-3p, hsa-miR-519d-3p, hsa-miR-6506-5p, hsa-miR-373-3p, hsa-miR-6794-3p, hsa-miR-30a-3p, hsa-miR-520a-3p, hsa-miR-6890-3p, hsa-miR-8055, hsa-miR-4482-3p, hsa-miR-4772-3p, hsa-miR-4775, hsa-miR-302c-3p, hsa-miR-449b-3p, hsa-miR-138-2-3p, hsa-miR-30e-3p, hsa-miR-129-5p,
hsa-miR-498-5p, hsa-miR-106b-5p, hsa-miR-6088, hsa-miR-150-5p, hsa-miR-520c-3p, hsa-miR-302d-3p, hsa-miR-143-3p, hsa-miR-20a-5p, hsa-miR-590-3p, hsa-miR-302b-3p, hsa-miR-20b-5p, hsa-miR-6866-5p, hsa-miR-520b-3p, hsa-miR-186-3p, hsa-miR-4770, hsa-miR-6514-5p, hsa-miR-7159-3p, hsa-miR-520e-3p, hsa-miR-512-3p, hsa-miR-302a-3p, hsa-miR-4695-3p, hsa-miR-3124-3p
